response to gonadotropin-releasing hormone
Homo sapiens, Harmonizome dataset GO Biological Process Annotations 2015

Any process that results in a change in state or activity of a cell or an organism (in terms of movement, secretion, enzyme production, gene expression, etc.) as a result of a gonadotropin-releasing hormone stimulus. Gonadotropin-releasing hormone (GnRH) is a peptide hormone responsible for the release of follicle-stimulating hormone (FSH) and luteinizing hormone (LH) from the anterior pituitary. GnRH is synthesized and released by the hypothalamus. (Gene Ontology, GO_0097210)

Link: http://amigo.geneontology.org/amigo/term/GO:0097210
Set type: biological process

Genes (5):
CRHBP, GNRHR, GPR173, MGARP, UMODL1
